Organism: Homo sapiens
Source: DSigDB
Evidence: kinase inhibitor profiling, LINCS panel

Targets (145):
- BLK (BLK proto-oncogene, Src family tyrosine kinase): 0.2% of control activity at 10uM
- SLK (STE20 like kinase): 0.6% of control activity at 10uM
- MYLK2 (myosin light chain kinase 2): 0.6% of control activity at 10uM
- RIOK3 (RIO kinase 3): 0.4% of control activity at 10uM
- RPS6KA6 (ribosomal protein S6 kinase A6): 15.0% of control activity at 10uM
- KDR (kinase insert domain receptor): 2.6% of control activity at 10uM
- CDKL3 (cyclin dependent kinase like 3): 4.0% of control activity at 10uM
- FLT3 (fms related receptor tyrosine kinase 3): 0.1% of control activity at 10uM; 0.4% of control activity at 10uM; 0.3% of control activity at 10uM; 2.8% of control activity at 10uM
- BTK (Bruton tyrosine kinase): 0.3% of control activity at 10uM
- CHUK (component of inhibitor of nuclear factor kappa B kinase complex): 0.0% of control activity at 10uM
- RPS6KA3 (ribosomal protein S6 kinase A3): 14.0% of control activity at 10uM
- SRPK3 (SRSF protein kinase 3): 13.0% of control activity at 10uM
- RIOK1 (RIO kinase 1): 0.8% of control activity at 10uM
- TAOK1 (TAO kinase 1): 0.8% of control activity at 10uM
- PAK3 (p21 (RAC1) activated kinase 3): 6.0% of control activity at 10uM
- EPHB3 (EPH receptor B3): 4.7% of control activity at 10uM
- LRRK2 (leucine rich repeat kinase 2): 12.0% of control activity at 10uM
- CSF1R (colony stimulating factor 1 receptor): 0.0% of control activity at 10uM
- CDK11A (cyclin dependent kinase 11A): 5.4% of control activity at 10uM
- DDR1 (discoidin domain receptor tyrosine kinase 1): 0.2% of control activity at 10uM
- PIP4K2B (phosphatidylinositol-5-phosphate 4-kinase type 2 beta): 0.4% of control activity at 10uM
- GAK (cyclin G associated kinase): 2.2% of control activity at 10uM
- EPHA8 (EPH receptor A8): 0.2% of control activity at 10uM
- MAP4K1 (mitogen-activated protein kinase kinase kinase kinase 1): 0.0% of control activity at 10uM
- CDK19 (cyclin dependent kinase 19): 4.2% of control activity at 10uM
- ERBB2 (erb-b2 receptor tyrosine kinase 2): 0.0% of control activity at 10uM
- JAK2 (Janus kinase 2): 12.0% of control activity at 10uM
- STK3 (serine/threonine kinase 3): 5.2% of control activity at 10uM
- LYN (LYN proto-oncogene, Src family tyrosine kinase): 0.0% of control activity at 10uM
- RIPK2 (receptor interacting serine/threonine kinase 2): 1.8% of control activity at 10uM
- YES1 (YES proto-oncogene 1, Src family tyrosine kinase): 0.7% of control activity at 10uM
- HIPK4 (homeodomain interacting protein kinase 4): 5.5% of control activity at 10uM
- MAP4K3 (mitogen-activated protein kinase kinase kinase kinase 3): 14.0% of control activity at 10uM
- CDK11B (cyclin dependent kinase 11B): 8.5% of control activity at 10uM
- RPS6KB1 (ribosomal protein S6 kinase B1): 9.0% of control activity at 10uM
- RET (ret proto-oncogene): 0.1% of control activity at 10uM; 0.0% of control activity at 10uM
- FLT4 (fms related receptor tyrosine kinase 4): 0.2% of control activity at 10uM
- RIPK1 (receptor interacting serine/threonine kinase 1): 0.2% of control activity at 10uM
- EPHB6 (EPH receptor B6): 1.8% of control activity at 10uM
- ABL1 (ABL proto-oncogene 1, non-receptor tyrosine kinase): 0.1% of control activity at 10uM; 0.0% of control activity at 10uM; 0.3% of control activity at 10uM; 1.0% of control activity at 10uM
- RAF1 (Raf-1 proto-oncogene, serine/threonine kinase): 0.9% of control activity at 10uM
- KIT (KIT proto-oncogene, receptor tyrosine kinase): 0.0% of control activity at 10uM; 0.1% of control activity at 10uM; 2.6% of control activity at 10uM; 0.7% of control activity at 10uM
- PDGFRB (platelet derived growth factor receptor beta): 0.1% of control activity at 10uM
- TGFBR2 (transforming growth factor beta receptor 2): 5.7% of control activity at 10uM
- TESK1 (testis associated actin remodelling kinase 1): 15.0% of control activity at 10uM
- EPHA5 (EPH receptor A5): 3.6% of control activity at 10uM
- PDGFRA (platelet derived growth factor receptor alpha): 0.2% of control activity at 10uM
- BMX (BMX non-receptor tyrosine kinase): 6.6% of control activity at 10uM
- AURKC (aurora kinase C): 1.5% of control activity at 10uM
- FGR (FGR proto-oncogene, Src family tyrosine kinase): 0.2% of control activity at 10uM
- EPHB1 (EPH receptor B1): 0.5% of control activity at 10uM
- NTRK3 (neurotrophic receptor tyrosine kinase 3): 1.0% of control activity at 10uM
- PRP4K (pre-mRNA processing factor kinase PRP4K): 12.0% of control activity at 10uM
- TEC (tec protein tyrosine kinase): 0.5% of control activity at 10uM
- MAP3K11 (mitogen-activated protein kinase kinase kinase 11): 3.6% of control activity at 10uM
- FGFR3 (fibroblast growth factor receptor 3): 2.5% of control activity at 10uM; 1.8% of control activity at 10uM
- HCK (HCK proto-oncogene, Src family tyrosine kinase): 0.5% of control activity at 10uM
- MAPK9 (mitogen-activated protein kinase 9): 0.1% of control activity at 10uM
- MINK1 (misshapen like kinase 1): 2.8% of control activity at 10uM
- CSK (C-terminal Src kinase): 0.8% of control activity at 10uM
- MAP2K7 (mitogen-activated protein kinase kinase 7): 1.4% of control activity at 10uM
- EPHA6 (EPH receptor A6): 0.0% of control activity at 10uM
- CDC42BPA (CDC42 binding protein kinase alpha): 15.0% of control activity at 10uM
- MAP3K2 (mitogen-activated protein kinase kinase kinase 2): 0.7% of control activity at 10uM
- FGFR4 (fibroblast growth factor receptor 4): 0.5% of control activity at 10uM
- EPHB2 (EPH receptor B2): 0.0% of control activity at 10uM
- MAPK14 (mitogen-activated protein kinase 14): 0.0% of control activity at 10uM
- MAP3K19 (mitogen-activated protein kinase kinase kinase 19): 0.2% of control activity at 10uM
- TEK (TEK receptor tyrosine kinase): 0.1% of control activity at 10uM
- NEK9 (NIMA related kinase 9): 8.4% of control activity at 10uM
- MUSK (muscle associated receptor tyrosine kinase): 0.0% of control activity at 10uM
- FES (FES proto-oncogene, tyrosine kinase): 0.2% of control activity at 10uM
- MERTK (MER proto-oncogene, tyrosine kinase): 9.2% of control activity at 10uM
- SRMS (src-related kinase lacking C-terminal regulatory tyrosine and N-terminal myristylation sites): 0.7% of control activity at 10uM
- STK36 (serine/threonine kinase 36): 0.3% of control activity at 10uM
- STK11 (serine/threonine kinase 11): 7.9% of control activity at 10uM
- GRK4 (G protein-coupled receptor kinase 4): 8.2% of control activity at 10uM
- EPHB4 (EPH receptor B4): 2.7% of control activity at 10uM
- ANKK1 (ankyrin repeat and kinase domain containing 1): 5.7% of control activity at 10uM
- TTK (TTK protein kinase): 6.8% of control activity at 10uM
- TYK2 (tyrosine kinase 2): 12.0% of control activity at 10uM
- FLT1 (fms related receptor tyrosine kinase 1): 2.4% of control activity at 10uM
- ULK3 (unc-51 like kinase 3): 1.5% of control activity at 10uM
- MAP4K5 (mitogen-activated protein kinase kinase kinase kinase 5): 3.4% of control activity at 10uM
- LIMK2 (LIM domain kinase 2): 2.9% of control activity at 10uM
- PRKD1 (protein kinase D1): 3.5% of control activity at 10uM
- TNK2 (tyrosine kinase non receptor 2): 0.8% of control activity at 10uM
- TAOK3 (TAO kinase 3): 0.0% of control activity at 10uM
- EPHA1 (EPH receptor A1): 2.0% of control activity at 10uM
- FRK (fyn related Src family tyrosine kinase): 0.6% of control activity at 10uM
- DCLK3 (doublecortin like kinase 3): 3.2% of control activity at 10uM
- CDKL2 (cyclin dependent kinase like 2): 1.6% of control activity at 10uM
- BRAF (B-Raf proto-oncogene, serine/threonine kinase): 0.1% of control activity at 10uM; 0.6% of control activity at 10uM
- EPHA2 (EPH receptor A2): 1.7% of control activity at 10uM
- MAP2K5 (mitogen-activated protein kinase kinase 5): 0.2% of control activity at 10uM
- PIP5K1A (phosphatidylinositol-4-phosphate 5-kinase type 1 alpha): 2.6% of control activity at 10uM
- MAP4K4 (mitogen-activated protein kinase kinase kinase kinase 4): 4.2% of control activity at 10uM
- PTK2B (protein tyrosine kinase 2 beta): 0.8% of control activity at 10uM
- MAP3K3 (mitogen-activated protein kinase kinase kinase 3): 1.4% of control activity at 10uM
- STK17A (serine/threonine kinase 17a): 1.3% of control activity at 10uM
- RPS6KA2 (ribosomal protein S6 kinase A2): 2.7% of control activity at 10uM
- ULK1 (unc-51 like autophagy activating kinase 1): 8.5% of control activity at 10uM
- TNIK (TRAF2 and NCK interacting kinase): 3.2% of control activity at 10uM
- BMPR2 (bone morphogenetic protein receptor type 2): 14.0% of control activity at 10uM
- TXK (TXK tyrosine kinase): 0.7% of control activity at 10uM
- CLK1 (CDC like kinase 1): 14.0% of control activity at 10uM
- EIF2AK4 (eukaryotic translation initiation factor 2 alpha kinase 4): 0.6% of control activity at 10uM
- STK10 (serine/threonine kinase 10): 0.0% of control activity at 10uM
- NTRK2 (neurotrophic receptor tyrosine kinase 2): 5.2% of control activity at 10uM
- NTRK1 (neurotrophic receptor tyrosine kinase 1): 2.5% of control activity at 10uM
- ERBB4 (erb-b2 receptor tyrosine kinase 4): 0.1% of control activity at 10uM
- IKBKB (inhibitor of nuclear factor kappa B kinase subunit beta): 0.2% of control activity at 10uM
- MAPK11 (mitogen-activated protein kinase 11): 0.0% of control activity at 10uM
- CIT (citron rho-interacting serine/threonine kinase): 0.0% of control activity at 10uM
- WEE2 (WEE2 oocyte meiosis inhibiting kinase): 4.8% of control activity at 10uM
- MAP3K9 (mitogen-activated protein kinase kinase kinase 9): 1.4% of control activity at 10uM
- SYK (spleen associated tyrosine kinase): 7.2% of control activity at 10uM
- EGFR (epidermal growth factor receptor): 0.1% of control activity at 10uM; 0.0% of control activity at 10uM; 0.6% of control activity at 10uM; 0.4% of control activity at 10uM
- AXL (AXL receptor tyrosine kinase): 4.6% of control activity at 10uM
- MAP3K20 (mitogen-activated protein kinase kinase kinase 20): 0.8% of control activity at 10uM
- MAP4K2 (mitogen-activated protein kinase kinase kinase kinase 2): 0.0% of control activity at 10uM
- JAK3 (Janus kinase 3): 1.1% of control activity at 10uM
- TAOK2 (TAO kinase 2): 0.5% of control activity at 10uM
- TIE1 (tyrosine kinase with immunoglobulin like and EGF like domains 1): 4.6% of control activity at 10uM
- LIMK1 (LIM domain kinase 1): 7.7% of control activity at 10uM
- EPHA3 (EPH receptor A3): 4.8% of control activity at 10uM
- BMP2K (BMP2 inducible kinase): 3.0% of control activity at 10uM
- NEK5 (NIMA related kinase 5): 4.3% of control activity at 10uM
- FYN (FYN proto-oncogene, Src family tyrosine kinase): 1.2% of control activity at 10uM
- MAP3K7 (mitogen-activated protein kinase kinase kinase 7): 4.8% of control activity at 10uM
- ABL2 (ABL proto-oncogene 2, non-receptor tyrosine kinase): 0.0% of control activity at 10uM
- TNNI3K (TNNI3 interacting kinase): 1.0% of control activity at 10uM
- EPHA4 (EPH receptor A4): 0.0% of control activity at 10uM
- STK17B (serine/threonine kinase 17b): 1.0% of control activity at 10uM
- FGFR1 (fibroblast growth factor receptor 1): 0.1% of control activity at 10uM
- FGFR2 (fibroblast growth factor receptor 2): 3.7% of control activity at 10uM
- DDR2 (discoidin domain receptor tyrosine kinase 2): 9.0% of control activity at 10uM
- SRPK1 (SRSF protein kinase 1): 1.8% of control activity at 10uM
- TNK1 (tyrosine kinase non receptor 1): 1.4% of control activity at 10uM
- PTK6 (protein tyrosine kinase 6): 9.6% of control activity at 10uM
- SIK1 (salt inducible kinase 1): 0.9% of control activity at 10uM
- MKNK2 (MAPK interacting serine/threonine kinase 2): 2.7% of control activity at 10uM
- SRC (SRC proto-oncogene, non-receptor tyrosine kinase): 0.2% of control activity at 10uM
- MAPK10 (mitogen-activated protein kinase 10): 15.0% of control activity at 10uM
- LCK (LCK proto-oncogene, Src family tyrosine kinase): 0.2% of control activity at 10uM

Compound: HG-6-64-01
